GO term: G protein-coupled ADP receptor activity
Species: Mus musculus
Database: Gene Ontology annotations
Description: Combining with ADP and transmitting the signal across the membrane by activating an associated G-protein; promotes the exchange of GDP for GTP on the alpha subunit of a heterotrimeric G-protein complex.
Identifier: GO:0001621
Parent terms: is a G protein-coupled purinergic nucleotide receptor activity
Aspect: molecular function
Evidence codes: IBA biological aspect of ancestor; IEA electronic annotation; IMP mutant phenotype; ISO sequence orthology; ISS sequence or structural similarity

Genes annotated directly (3):
- P2ry1 (purinergic receptor P2Y, G-protein coupled 1): enables, ISS; IBA; ISO; IEA
- P2ry12 (purinergic receptor P2Y, G-protein coupled 12): enables, IMP PMID:11413167; ISO; IEA
- P2ry6 (pyrimidinergic receptor P2Y, G-protein coupled, 6): enables, IBA; IEA; ISO
